Organism: Rattus norvegicus
Source: miEAA, miRWalk GO mature

microRNAs (1):
- rno-miR-24-3p

microRNA set: GO0042770 signal transduction in response to dna damage
